Factor: nhr-76 (Nuclear hormone receptor family member nhr-76)
Species: Caenorhabditis elegans
Database: GTRD 18.06
Method: at least one ChIP-seq meta-cluster of the factor in the promoter, -1000 to +100 bp from the transcription start site

Bound genes (579):
21ur-10291, 21ur-10474, 21ur-1139, 21ur-12279, 21ur-12748, 21ur-13033, 21ur-13256, 21ur-13331, 21ur-13616, 21ur-13979, 21ur-14129, 21ur-14438, 21ur-2239, 21ur-3255, 21ur-328, 21ur-366, 21ur-4706, 21ur-5629, 21ur-6072, 21ur-6137, 21ur-6356, 21ur-7586, 21ur-78, 21ur-8200, 21ur-8209,
21ur-8602, 21ur-865, 21ur-8653, 21ur-8662, 21ur-8844, 21ur-8851, 21ur-9498, 21ur-9930, acdh-9, acs-7, afmd-1, AH9.7, ain-1, ajm-1, alg-5, algn-13, algn-5, apa-2, apb-1, arf-6, arrd-21, atad-3, atg-18, atp-1, atx-2,
B0222.14, B0222.5, B0334.12, B0334.17, B0495.9, B0523.6, bet-2, C02F4.10, C04A11.t1, C04A2.11, C04A2.t1, C04C11.8, C04G6.12, C05D2.16, C05D2.17, C06A1.9, C06G1.t1, C10C6.8, C14B9.14, C14B9.t1, C14F11.14, C16A11.2, C16C10.4, C16C2.8, C17C3.22,
C17C3.23, C17D12.8, C17G1.11, C17G1.9, C17H12.2, C17H12.31, C18A11.13, C24G6.10, C24G6.12, C26C6.13, C26C6.14, C27H5.9, C28G1.2, C28G1.8, C28G1.9, C28G1.t1, C30E1.9, C31C9.7, C33A11.2, C33G3.12, C33G3.t2, C34C12.2, C42D8.14, C42D8.t1, C43G2.25,
C43G2.26, C46C2.8, C46F11.4, C47E8.4, C51F7.3, C51F7.4, C53B7.8, C53C7.t1, C53C7.t2, cap-2, cbp-1, ccdc-47, cct-8, cdc-48.1, cdk-7, cdk-9, clec-126, clec-53, cnk-1, cogc-2, cogc-3, col-72, cox-5A, cox-5B, cpf-2,
cpr-9, cwf-19L2, cyc-2.1, D1046.11, D1046.6, D1046.t1, D2024.15, dad-1, daf-19, ddp-1, dhs-8, disl-2, dnj-13, dnj-19, dnj-29, dpf-3, drap-1, drr-2, dvc-1, E01G4.3, E03E2.t1, E04F6.6, ears-2, eat-16, ecps-1,
eel-1, eelo-2, egg-5, ekl-4, epg-9, epn-1, erfa-3, F09C8.2, F13D11.13, F13D11.9, F16B4.4, F17H10.8, F17H10.t1, F21C10.10, F22F1.6, F22F1.9, F22F1.t6, F26E4.14, F26E4.16, F26F4.14, F30H5.4, F31E3.10, F31E3.9, F31F7.5, F31F7.6,
F32D8.13, F32E10.10, F35F10.10, F36A2.9, F36H1.17, F37F2.2, F37F2.4, F38E11.14, F39G3.3, F40F11.3, F40F11.5, F40F11.6, F40F9.14, F40F9.15, F41A4.3, F41A4.t1, F41D9.t3, F44E5.14, F44E5.4, F44E5.5, F44E7.17, F44E7.4, F46F2.12, F46G11.19, F46G11.t1,
F46G11.t2, F47E1.13, F47E1.t1, F47G4.11, F48A11.4, F49C12.9, F54C9.12, F54C9.14, F54D5.22, F54D5.9, F54E7.10, F54E7.11, F54F2.6, F55A11.10, F55A11.11, F55A11.13, F55A3.7, F56C3.t1, F56F3.10, F56F3.11, F57B10.17, F57F5.7, F57F5.t1, F58A3.6, F58G1.11,
fbxa-65, fbxb-58, fbxb-85, fbxc-44, fld-1, frg-1, gcy-33, gei-6, gly-13, gmps-1, gob-1, gpap-1, gtsf-1, H04D03.5, H09I01.2, H09I01.4, H37A05.6, H41C03.3, hach-1, hacl-1, haf-6, hex-3, his-37, his-59, his-60,
his-61, his-62, his-67, his-68, hlh-30, hmg-1.1, hsp-3, hsp-60, hsp-90, hsr-9, hxk-2, icd-2, idhg-1, ifet-1, iff-2, ift-43, ima-1, imb-3, ins-39, jhdm-1, K01G5.10, K02C4.2, K02C4.8, K05C4.2, K05C4.7,
K07D4.2, K08F11.6, K09G1.1, K10H10.11, K11H12.12, K11H12.13, K11H12.8, K12H4.5, kin-14, klp-18, krr-1, larp-1, lec-1, lec-4, lin-53, lin-54, lin-66, linc-78, linc-82, M02F4.t1, M02F4.t2, M57.t1, M7.12, madd-3, mans-3,
math-33, mcrs-1, mdl-1, mdt-19, mdt-26, mdt-9, mex-1, mig-22, mig-38, mir-2213, mir-228, mir-229, mir-354, mir-47, mir-4929, mir-51, mir-52, mir-58.1, mir-64, mir-90, mlcd-1, mog-4, mrck-1, mrg-1, mrpl-23,
mrpr-1, mrps-28, mtcu-2, mtss-1, myrf-2, ndua-2, nhl-2, nhr-119, nhr-12, nhr-255, nhr-47, nhr-48, nhr-50, nhr-58, nhr-68, nhr-79, nlp-27, nmad-1, npp-6, npp-8, nra-2, nrde-2, nspc-17, ntl-11, ntl-2.1,
otub-2, panl-2, pcrg-1, pdi-3, pdtf-1, pgph-3, piit-1, pkg-2, pkhm-2, plpp-1.3, plrg-1, pmp-2, pms-2, pqn-59, pqn-71, puf-9, pvf-1, R04A9.t1, R04B5.6, R09E12.9, R10D12.13, R10E11.10, R11.t1, R11.t2, R11.t3,
R12E2.18, R148.3, rab-7, rde-10, rnf-121, rnp-6, rocf-1, rpac-19, rpl-11.2, rpl-12, rpl-14, rpl-15, rpl-18A, rpl-3, rpl-35, rpl-7A, rpn-7, rpr-1, rps-12, rps-15, rps-19, rps-20, rps-28, rps-3A, rrn-4.11,
rsl-24D1, rsp-1, rsp-2, rte-1, rtfo-1, sas-5, scc-2, sco-1, scpl-3, scpr-1, sec-15, sec-61.G, serp-1.1, set-16, set-21, ska-3, slrp-1, sls-2.1, sls-2.2, sls-2.4, smg-2, spc-1, spcs-2, spd-5, spe-39,
spe-48, spgt-1, spig-12, spn-4, spt-16, sqd-1, srbc-3, sre-1, sre-23, srp-7, srpr-1.2, sup-26, sup-5, sup-6, swsn-3, sym-4, T01B4.7, T01B4.t1, T01B4.t2, T02E1.9, T03F7.14, T03F7.8, T04A8.17, T04C10.7, T04C10.8,
T06C12.16, T08B2.13, T08B2.t1, T10B10.13, T10B10.t1, T10B10.t2, T10B9.11, T10B9.12, T12E12.44, T13C5.6, T15B12.t1, T19B4.8, T19C3.11, T19E7.25, T19E7.29, T20D4.13, T23F1.8, T23F1.9, T23F1.t1, T23F1.t2, T24G10.2, T24H7.6, T26C11.t1, T26G10.1, T27A3.12,
T27A3.9, T27A8.8, T28B4.14, T28B4.t1, T28F4.1, taf-11.3, taf-4, tag-340, tasp-1, tbc-14, tbg-1, tre-1, tsp-21, ttc-7, tub-2, twk-5, uba-5, ubc-3, ubc-9, ubq-2, ubql-1, ugt-11, ugt-9, unc-62, uncp-18,
urm-1, usp-4, VF15C11L.1, vha-8, W01D2.3, W01D2.9, W02C12.4, W03C9.5, W03C9.9, W03G11.t1, W05H9.4, W06B11.7, W06B11.9, W09G10.t1, W09G10.t2, W09G10.t3, W09G3.8, WBGene00014473, wip-1, wrt-3, wshc-2, wwp-1, Y116A8C.9, Y17G9B.5, Y22D7AL.10,
Y23H5B.10, Y23H5B.7, Y24D9A.10, Y24D9A.9, Y37A1B.333, Y37A1B.335, Y37A1B.336, Y37A1B.337, Y37E11C.3, Y38F2AR.14, Y39A3CL.7, Y39B6A.43, Y41D4B.4, Y43F8B.2, Y43F8C.22, Y43F8C.3, Y48B6A.18, Y48B6A.23, Y51H4A.939, Y53G8AM.8, Y55F3AR.2, Y62E10A.20, Y65B4BR.10, Y67D8A.6, Y67D8A.7,
Y71F9AM.7, Y71F9AR.2, Y74C9A.6, Y75B12B.11, Y75B12B.12, Y7A9D.66, Y7A9D.t3, Y82E9BR.27, Y82E9BR.3, Y82E9BR.30, Y87G2A.1, Y87G2A.18, Y97E10AR.1, ZC506.1, zfp-1, ZK1320.9, ZK1321.4, ZK20.8, ZK20.9, ZK265.10, ZK546.18, ZK563.8, ZK563.t1, ZK643.9, ZK678.11,
ZK678.t1, ZK994.7, ZK994.t2, znf-207
